Organism: Homo sapiens
Source: Enrichr library Jensen DISEASES Curated 2025
Set type: genes associated with a disease
Resource: http://diseases.jensenlab.org/

Genes (140):
ULBP3 IL2RA TRAF1 PRDM1 TNFAIP3 XRCC6 IL2RB NOS3 CRP HLA-G CLEC16A LTK PTPN22 AIRE TLE3 RUNX1 REL BANK1 ZFP36L1 TTR SAA1 HLA-DPB1 IL1R2 IL21 SPRED2
IL1R1 FCGR2A TSBP1 STAT4 CARD9 TNF IKZF3 CD28 ARID5B NLRP1 CD247 HLA-DQA1 ITGAM C4A IKZF4 LTA TRAF6 UBE2L3 HLA-DRB5 HLA-A PADI4 TAGAP RBPJ AFF3 IL23R
PIP4K2C CCN6 CCR6 TRAF3IP2 CCL21 ATP2C1 TLR5 CD58 PDCD1 GATA3 IRF5 ERAP1 FCGR2B PTPN2 MIF NOTCH4 LACC1 CD5 IL12B HLA-DQB1 KIF5A PTPRC SLC11A1 IL4 RASGRP1
IL2 IL1B CTLA4 KLRK1 FAS IFNG FLG HLA-DQA2 HLA-DQB2 NCF2 BLK IL17A ERBB3 NFKBIL1 IL27 TNFRSF14 HLA-C C5 STX17 CD40 HLA-DRB1 IL6 PTGER4 STAT3 IL1RN
ERAP2 TYK2 ANKRD55 HSPA1B HLA-B SAA2 CYP27B1 IRAK1 DNASE1 DNASE1L3 IL6ST ICOS RAET1L C4B IL6R BTNL2 CD2 XRCC5 IL13 IL16 PRDX5 TLR1 RIPK1 HLA-DRA POU3F1
IRF8 TREX1 HLA-DMB MICA IL1A PMS2 CARD14 CR2 RCAN1 TNFSF4 CCL2 PRKCQ PXK TLR7 MTHFR

Gene list: AUTOIMMUNE DISEASE OF MUSCULOSKELETAL SYSTEM
